# JABERI-ELAHI SYNDROME

Organism: Rattus norvegicus
Source: Rat Genome Database disease ontology annotations
Evidence codes: ISO sequence orthology

An autosomal recessive neurodevelopmental disorder characterized by developmental delay and intellectual disability with additional variable features. (OMIM)

Genes annotated directly (1):
- Gtpbp2 (GTP binding protein 2): ISO from OMIM; ISO from ClinVar PMID:25741868

Identifier: DOID:9005019
Synonyms: GTPBP2-RELATED CONDITION; JABELS
Parent terms: is a Neurodevelopmental Disorders
